mir-199
Homo sapiens, miEAA, miRBase Family precursor

microRNAs (3):
- hsa-mir-199a-1
- hsa-mir-199a-2
- hsa-mir-199b
